Compound: PD182174
Species: Homo sapiens
Database: Probes & Drugs

Targets (5):
- ALPL (alkaline phosphatase, biomineralization associated): biochemical pActivity 5.72
- CA1 (carbonic anhydrase 1): biochemical pActivity 6.06
- CA2 (carbonic anhydrase 2): biochemical pActivity 7.0
- CA9 (carbonic anhydrase 9): biochemical pActivity 6.54
- IAP: biochemical pActivity 5.87
